Gene list: Lung v1-L1-Bronchial Vessel
Species: Homo sapiens
Database: Enrichr library Azimuth 2023
Set type: marker genes of a cell type
Resource: https://azimuth.hubmapconsortium.org/

Genes (9):
COL15A1, EMCN, ENPP2, INHBB, POSTN, SPARCL1, SPRY1, VWF, ZNF385D
